Organism: Sus scrofa
Source: Gene Ontology annotations
Aspect: biological process
Further genes annotated only to more specific terms: 380
Evidence codes: IBA biological aspect of ancestor; IEA electronic annotation; ISS sequence or structural similarity

Genes annotated directly (10):
- CYTIP (cytohesin 1 interacting protein): involved in, IBA
- STAT5A (signal transducer and activator of transcription 5A): involved in, ISS
- TNXB (tenascin XB): involved in, IBA
- TNN (tenascin N): involved in, IBA; IEA
- PPP1CB (protein phosphatase 1 catalytic subunit beta): involved in, ISS
- CBLL1 (Cbl proto-oncogene like 1): involved in, IBA
- GPR4 (G protein-coupled receptor 4): involved in, ISS; IEA
- PTK2B (protein tyrosine kinase 2 beta): involved in, IBA; IEA
- TNC (tenascin C): involved in, IBA; IEA
- STAT5B (signal transducer and activator of transcription 5B): involved in, ISS

Genes annotated directly: involved in, IEA (27):
- ABL2 (ABL proto-oncogene 2, non-receptor tyrosine kinase)
- AGER (advanced glycosylation end-product specific receptor)
- CRKL (CRK like proto-oncogene, adaptor protein)
- CXCL8 (C-X-C motif chemokine ligand 8)
- CXCR3 (C-X-C motif chemokine receptor 3)
- CXCR4 (C-X-C motif chemokine receptor 4)
- DLL1 (delta like canonical Notch ligand 1)
- EMCN (endomucin)
- EPHA8 (EPH receptor A8)
- FES (FES proto-oncogene, tyrosine kinase)
- IL18 (interleukin 18)
- LAMA1 (laminin subunit alpha 1)
- LAMA2 (laminin subunit alpha 2)
- LAMA3 (laminin subunit alpha 3)
- LAMA4 (laminin subunit alpha 4)
- LAMA5 (laminin subunit alpha 5)
- LMO7 (LIM domain 7)
- LOC106504268 (protein kinase cAMP-dependent X-linked catalytic subunit)
- NUAK1 (NUAK family kinase 1)
- PLAUR (plasminogen activator, urokinase receptor)
- PML (PML nuclear body scaffold)
- PPP1R12A (protein phosphatase 1 regulatory subunit 12A)
- PTPRJ (protein tyrosine phosphatase receptor type J)
- RET (ret proto-oncogene)
- TNR (tenascin R)
- VTN (vitronectin)
- YTHDF2 (YTH N6-methyladenosine RNA binding protein F2)

GO term: regulation of cell adhesion
Any process that modulates the frequency, rate or extent of attachment of a cell to another cell or to the extracellular matrix.
Identifier: GO:0030155
Parent terms: is a regulation of cellular process
Regulates: regulates cell adhesion
Child terms with annotated genes: negative regulation of cell adhesion (149); regulation of cell-substrate adhesion (102); regulation of cell-cell adhesion (263); regulation of cell adhesion mediated by integrin (29); positive regulation of cell adhesion (236); regulation of cell adhesion involved in heart morphogenesis (1)
